Gene list: 9,10-Dimethyl-1,2-benzanthracene
Species: Homo sapiens
Database: Harmonizome dataset CTD Gene-Chemical Interactions
Link: http://ctdbase.org/detail.go?type=chem&acc=D015127
Set type: chemical
Association: gene-chemical associations by manual literature curation
Measurement: association by literature curation

Genes (140):
ACTN1 AGO2 AHR AKR7A2 AKT1 ALDOA ANXA1 ANXA2 APAF1 AR ATM ATP5F1A ATP5F1B BAX BCL2 BECN1 BIRC5 BMI1 BRCA1 CAPZA2 CASP2 CASP3 CASP9 CAT CCNB1
CCND1 CD59 CDKN1A CDKN2A CHEK1 CSN2 CYB5A CYP1A1 CYP1A2 CYP1B1 CYP2C9 CYP2D6 CYP2E1 CYP2S1 CYP3A4 DCN DICER1 DNMT1 ENO1 EPHX1 ERP29 ESR1 EZR FASN FHIT
FN1 FOSL1 FOXO3 GAPDH GH1 GJA1 GJA4 GJB2 GPX2 GSR GSTP1 H1-3 H2AC18 H2AX H2BC9 HAL HDAC1 HELLS HIF1A HMOX1 HNRNPM HRAS HSP90AB1 HSPA5 IGF1
IL1B IL2 IL33R IL6 JUN KEAP1 KIT KNG1 KRT19 KRT5 KRT8 LMNA MCM3 MGMT MKI67 MMP9 MPO MTOR MYC MYH9 NFE2L2 NFKB1 NFKBIA NOS2 NQO1
OLFML3 ORM1 PABPC1 PARP1 PCNA PDGFA PDIA3 PHB1 PHEX PIGA PIK3R5 POMC POR PRKCB PRKDC PRL PTGS2 RAD51 RAD51AP1 RBP1 REL RELA RPSA S100A8 SOD2
SP1 STAT5A TAGLN TFRC TMPO TNF TP53 TSPO TYR VCP VEGFA VSNL1 WDR1 XPA XRCC6
